Gene list: MP_PROLONGED_ESTRUS
Species: Mus musculus
Database: MSigDB 2026.2.Mm, Mammalian Phenotype Ontology
Description: increase in the length of the estrous phase of the estrous cycle in female animals
Exact source: MP:0009017

Members (17):
Gclm, Ddx20, Lep, Uchl1, Cdkn1b, Clock, Rora, Sry, Gabbr1, Six6, Tnf, Taf4b, Gpr149, Prl, Eef2k, Gnrhr, Abhd2
